ATP-dependent polynucleotide 5'-hydroxyl-kinase activity
Gallus gallus, Gene Ontology annotations

Catalysis of the reaction: ATP + 5'-dephosphopolynucleotide = ADP + 5'-phosphopolynucleotide. The polynucleotide may be DNA or RNA.

Identifier: GO:0051734
Parent terms: is a polynucleotide 5'-hydroxyl-kinase activity
Child terms with annotated genes: ATP-dependent polydeoxyribonucleotide 5'-hydroxyl-kinase activity (3); ATP-dependent polyribonucleotide 5'-hydroxyl-kinase activity (1)
Aspect: molecular function
Evidence codes: IEA electronic annotation

Genes annotated directly (1):
- CLP1 (cleavage and polyadenylation factor I subunit 1): enables, IEA

Further genes annotated to more specific terms (2):
N4BP2 NOL9
